Organism: Rattus norvegicus
Source: miRDB v6.0
Method: targets predicted by MirTarget, scored from 50 to 100; a score above 80 is most likely real

Predicted targets, score 80 to 90 (38):
Gng2, Gemin4, Gkn1, Klf5, Gtf3c3, Ap3b1, Ndrg1, Trim23, Metap1, Dpt, Acbd3, Dlx1, Xpnpep1, Rhbdl1, Uvrag, Pkdcc, Sorcs3, Aff4, Spsb4, Tyw2, Gabrb3, Vps37a, Kcnj14, Naa50, C2h4orf46,
Eeig2, Maea, Tiam1, Lsm14a, Rhoq, Dync2i1, Gpr52, Spam1, Adat1, Ssb, Bub1, Timm8a1, Ell3

Predicted targets, score 90 to 100 (15):
Bcat1, Chdh, Dcps, Gdap1, Ift57, Kcnma1, Lrrfip2, Neurod4, Nova1, Ptk2, Sqle, Steap3, Tmem127, Tp63, Ubd

Transcript models since retired from RefSeq, score 80 or more (1):
- NM_198755

microRNA: rno-miR-6319
